GO term: endoplasmic reticulum
Species: Xenopus tropicalis
Database: Gene Ontology annotations
Description: The irregular network of unit membranes, visible only by electron microscopy, that occurs in the cytoplasm of many eukaryotic cells. The membranes form a complex meshwork of tubular channels, which are often expanded into slitlike cavities called cisternae. The ER takes two forms, rough (or granular), with ribosomes adhering to the outer surface, and smooth (with no ribosomes attached).
Identifier: GO:0005783
Synonyms: ER
Parent terms: is a intracellular membrane-bounded organelle; part of cytoplasm; part of endomembrane system
Child terms with annotated genes: endoplasmic reticulum lumen (47); smooth endoplasmic reticulum (2); rough endoplasmic reticulum (27); sarcoplasmic reticulum (36); endoplasmic reticulum quality control compartment (1); endoplasmic reticulum exit site (16); perinuclear endoplasmic reticulum (8); endoplasmic reticulum subcompartment (745); endoplasmic reticulum protein-containing complex (71)
Aspect: cellular component
Further genes annotated only to more specific terms: 608
Evidence codes: IBA biological aspect of ancestor; IEA electronic annotation; ISS sequence or structural similarity

Genes annotated directly (8):
- ankrd13c (ankyrin repeat domain 13C): colocalizes with, IBA
- faf2 (Fas associated factor family member 2): is active in, ISS; IBA | located in, IEA
- kcnrg (potassium channel regulator): located in, ISS; IEA | is active in, IBA
- mapkap1 (MAPK associated protein 1): is active in, ISS
- pofut3 (protein O-fucosyltransferase 3): is active in, ISS
- pofut4 (protein O-fucosyltransferase 4): is active in, ISS
- psmg1 (proteasome (prosome, macropain) assembly chaperone 1): located in, IEA; ISS
- srd5a3 (steroid 5 alpha-reductase 3): located in, ISS; IEA | is active in, IBA

Genes annotated directly: located in, IEA (181):
p4ha1, pxdn, tmem258, atp8b1, ero1a, gabarapl1, elovl5, dnase1l1.2, bace1, hadhb, rab3gap1, calr3, trappc6b, calr, cnpy3, srp72, lacc1, proc, kdsr, sts, dbi, hsd17b11, ihh, lrp6, atp10b,
lrpap1, arsa, phtf2, mtmr9, derl2, ubqln1, lrp5, ssr2, atp10a, erlin1, plcd4, asb11, lypla1, fdft1, ambp, tor2a, cherp, dnajc10, LOC100492908, tmtc2, ero1b, jph2, elovl7, LOC100492280, p4ha2,
itpr2, cttn, pef1, clic1, nbas, fgfr4, ssr4, vhl, a1cf, bcap29, sec63, serp2, sulf2, rnf139, dpm1, uvrag, itpr3, cert1, thbs1, sdf2, dnajb12, igf2bp3, psmf1, pofut2, trappc3,
emc6, ahsa1, tomt, tor1b, retreg1, rpn1, park7, mesd, wfs1, fibin, hace1, trappc6a, dtnbp1, ubxn2b, rnf5, phtf1, tmem120a, sulf1, pdcl3, tmtc1, kcnq1, sqstm1, rnf185, zfyve1, LOC100496678,
elovl1, sdf2l1, ripk2, sirt6, trappc1, erlin2, nck2, derl1, clgn, dhh, alg13l, pip4k2c, fkbp7, wnt3a, srp68, itpr1, trappc5, entpd5, get3, atg4b, atp8a1, elovl4, tor1a, erlec1, serac1,
srp54, hyou1, bcap31, ganab, canx, retreg3, mogs, camlg, ppt1, elovl6, trappc3l, cnbp, edem1, ptpn2, clu, LOC105946502, retreg2, plekhf2, arl6ip1, ambra1, elovl2, ldah, casq1, p4ha3, fkbp14,
elovl3, trappc2l, ext1, sgk3, mlec, tenm2, cpq, arsd, sgk2, rpl6, ubxn2a, sgk1, crata, arsa.2, trappc4, gba2, spcs3, vcp, jph4, rap1gds1, bscl2, nbeal2, cgrrf1, nck1, shh,
thbs4, ubqln4, hsd17b13, vcpip1, pcsk9, dnajc18

Genes annotated directly: located in, ISS (13):
emc2, cybc1, psen1, tmem38b, rtn3, marchf2, jagn1, vapb, reep4, selenok, vmp1, yif1b, selenot

Genes annotated directly: located in, IEA | is active in, IBA (44):
- agr2 (anterior gradient 2, protein disulphide isomerase family member)
- agr3 (anterior gradient 3, protein disulphide isomerase family member)
- ankle2 (ankyrin repeat and LEM domain containing 2)
- arv1 (ARV1 homolog, fatty acid homeostasis modulator)
- atp11b (ATPase, class VI, type 11B)
- calu (calumenin)
- ccdc47 (coiled-coil domain containing 47)
- cnpy1 (canopy FGF signaling regulator 1)
- cyb5r4 (cytochrome b5 reductase 4)
- dhdds (dehydrodolichyl diphosphate synthase subunit)
- dnajb9 (DnaJ heat shock protein family (Hsp40) member B9)
- dnajc3 (DnaJ heat shock protein family (Hsp40) member C3)
- edem2 (ER degradation enhancer, mannosidase alpha-like 2)
- edem3 (ER degradation enhancer, mannosidase alpha-like 3)
- ergic1 (endoplasmic reticulum-golgi intermediate compartment 1)
- ergic2 (ERGIC and golgi 2)
- ergic3 (ERGIC and golgi 3)
- erp29 (endoplasmic reticulum protein 29)
- fkbp10 (FKBP prolyl isomerase 10)
- fkbp2 (FKBP prolyl isomerase 2)
- fkbp9 (FKBP prolyl isomerase 9)
- hmox1 (heme oxygenase 1)
- icmt (isoprenylcysteine carboxyl methyltransferase)
- mttp (microsomal triglyceride transfer protein, gene 1)
- mttp.2 (microsomal triglyceride transfer protein, gene 2)
- nenf (neudesin neurotrophic factor)
- pdia3 (protein disulfide isomerase family A member 3)
- pdia4 (protein disulfide isomerase family A member 4)
- pofut1 (protein O-fucosyltransferase 1)
- ptpn1 (protein tyrosine phosphatase non-receptor type 1)
- rcn1 (reticulocalbin 1)
- rcn3 (reticulocalbin 3)
- serp1 (stress-associated endoplasmic reticulum protein 1)
- sez6l (seizure related 6 homolog-like)
- sez6l2 (seizure related 6 homolog like 2)
- sgpl1 (sphingosine-1-phosphate lyase 1)
- sil1 (SIL1 nucleotide exchange factor)
- slc30a9 (solute carrier family 30 (zinc transporter), member 9)
- sumf1 (sulfatase modifying factor 1)
- tmem98 (transmembrane protein 98)
- tmtc3 (transmembrane and tetratricopeptide repeat containing 3)
- tmtc4 (transmembrane and tetratricopeptide repeat containing 4)
- ugt8 (UDP glycosyltransferase 8)
- XB22063322 (provisional ortholog of DnaJ heat shock protein family (Hsp40) member C3)

Genes annotated directly: located in, ISS; IEA (6):
cnih4, dnajb14, c4h19orf12, c1h18orf32, loxl2, b3galnt2

Genes annotated directly: located in, ISS | is active in, IBA (5):
pomgnt2 ubiad1 tmem35a agmo tmem203

Genes annotated directly: is active in, IBA (212):
LOC100494473, kdelr2, LOC101733674, ern1, surf4.2, pomt2, LOC101733740, agpat5, mettl9, stim2, sdf4, lpcat2, tlcd4, sell, LOC105945914, zdhhc15, surf4, mgat4d, sacm1l, inpp5k, p3h2, zdhhc1, sumf2, tmed1, hsd17b12,
LOC101730384, XB5863530, tmed2, fa2h, cers3, alg10, LOC100127860, zdhhc14, ag1, bnip3, zdhhc7, pdilt, adpgk, agpat1, ssr1, tlcd3a, zdhhc2, rsad2, alox5ap, plod1, ltc4s, ebp, gp25l, pgrmc1, XB5992952,
man1c1, cln6, tecrl2, pigw, hsp90b1, p3h4, erg28, cers5, tmf1, tmem30a, use1, hspbp1, tmed10, serpinh1, pgrmc2, zdhhc21, tmem129, dpm2, mgst3, acer1, pdia2, ebpl, insig1, cyp19a1, tbl2,
cers2, tmed10l, zdhhc4, cln8, pigp, p4hb, sez6, ei24, slc30a1, nsdhl, rnft1, tmed7, pnpla6, mlc1, tmem33, txndc5, pigl, prdx4, zdhhc12, p3h3, man1a1, ufsp2, agpat3, LOC100489802, uggt2,
pgap1, zdhhc9, ndfip2, pdia5, tex2, golt1b, pigq, plod3, smim14, tmem214, ficd, sigmar1, insig2, acsl5, hhatl, mgat4b, tecr, tlcd3b, zdhhc3, zdhhc23, zfand2b, acsl1, zdhhc24, klhl14, ppp1r15b,
hmgcll1, alg1, tmem30b, ltc4s.2, ssr3, fkbp11, mgst2, plod2, stard4, copg2, lpgat1, agpat2, stim1, cnpy2, tp63, ubxn4, faf1, tmed9, stx18, acsbg2, ube2g2, shisa2, XB5796436, tbc1d30, tlcd4.2,
cers1, bnip3l, cst7, atp11c, h6pd, man1a2, saysd1, pdia6, alg3, cers4, mrap2, acsl4, acsl3, pla2g4a, tmx3, atp11a, necab3, bnip1, LOC101730999, tmem259, tex2.2, hhat, kdelr1, ern2, LOC116412032,
uggt1, p3h1, asph, acbd6, uso1, ndfip1, lpcat1, sptlc1, copg1, tmed4, man1b1, hsd17b3, rcn2, dnz1, ksr1, LOC101734646, dnajb11, pomt1, amfr, tmed5, lclat1, atp2c1, tmem97, tmem64, lpcat4,
acsl6, LOC101734514, porcn, atp2c2, zdhhc20, zfand2a, cers6, txndc12, adpgkl, sqle, pcyt1a, crtap
